# tRNA pseudouridine synthase activity

Organism: Candida albicans SC5314
Source: Gene Ontology annotations
Aspect: molecular function
Evidence codes: IBA biological aspect of ancestor

Catalysis of the reaction: tRNA uridine = tRNA pseudouridine. Conversion of uridine in a tRNA molecule to pseudouridine by rotation of the C1'-N-1 glycosidic bond of uridine in RNA to a C1'-C5.

Genes annotated directly (2):
- CAALFM_C501610WA (pseudouridine synthase): enables, IBA
- CAALFM_C602350CA (pseudouridine synthase): enables, IBA

Identifier: GO:0106029
Synonyms: transfer ribonucleate pseudouridine synthetase activity; transfer RNA pseudouridine synthetase activity; tRNA-pseudouridine synthase activity; tRNA-uridine isomerase activity; tRNA-uridine uracilmutase activity
Parent terms: is a pseudouridine synthase activity; is a catalytic activity, acting on a tRNA
